Gene set: GOBP_ENDOPLASMIC_RETICULUM_TUBULAR_NETWORK_MEMBRANE_ORGANIZATION
Species: Mus musculus
Database: MSigDB 2026.2.Mm, GO biological process
Description: endoplasmic reticulum tubular network membrane organization
Exact source: GO:1990809

Members (8):
Arl6ip1, Atl1, Atl2, Atl3, Rtn1, Rtn2, Rtn3, Rtn4
